# regulation of response to osmotic stress (GO:0047484)

Organism: Homo sapiens
Source: miEAA, GO Annotations indirect mature

microRNAs (13):
hsa-miR-1-3p, hsa-miR-129-5p, hsa-miR-186-5p, hsa-miR-21-5p, hsa-miR-223-3p, hsa-miR-335-5p, hsa-miR-34b-3p, hsa-miR-451a, hsa-miR-491-3p, hsa-miR-495-3p, hsa-miR-508-5p, hsa-miR-873-5p, hsa-miR-9-3p
